Organism: Homo sapiens
Source: GeneSigDB
Tissue: Ovarian
Study organism: Human
Platform: affy_U133A
Source paper: PMID 18593951, Table11

Genes (54):
- SRSF11 (serine and arginine rich splicing factor 11)
- KL (klotho)
- RAB2A (RAB2A, member RAS oncogene family)
- TWNK (twinkle mtDNA helicase)
- SKIC3 (SKI3 subunit of superkiller complex)
- FAT4 (FAT atypical cadherin 4)
- CLN6 (CLN6 transmembrane ER protein)
- EHMT2 (euchromatic histone lysine methyltransferase 2)
- HERC1 (HECT and RLD domain containing E3 ubiquitin protein ligase family member 1)
- SIRT1 (sirtuin 1)
- ARHGAP6 (Rho GTPase activating protein 6)
- THSD7A (thrombospondin type 1 domain containing 7A)
- ASPSCR1 (ASPSCR1 tether for SLC2A4, UBX domain containing)
- SEC63 (SEC63 protein translocation regulator)
- UBL3 (ubiquitin like 3)
- TSPAN7 (tetraspanin 7)
- REV3L (REV3 like, DNA directed polymerase zeta catalytic subunit)
- LIMCH1 (LIM and calponin homology domains 1)
- PAOX (polyamine oxidase)
- RUNX1T1 (RUNX1 partner transcriptional co-repressor 1)
- PRKD3 (protein kinase D3)
- LEPR (leptin receptor)
- DNAAF4 (dynein axonemal assembly factor 4)
- ITM2B (integral membrane protein 2B)
- RB1CC1 (RB1 inducible coiled-coil 1)
- RECK (reversion inducing cysteine rich protein with kazal motifs)
- HNRNPU (heterogeneous nuclear ribonucleoprotein U)
- CERK (ceramide kinase)
- COLGALT1 (collagen beta(1-O)galactosyltransferase 1)
- LPAR2 (lysophosphatidic acid receptor 2)
- KCNAB1 (potassium voltage-gated channel subfamily A regulatory beta subunit 1)
- IGFBP5 (insulin like growth factor binding protein 5)
- ABCA1 (ATP binding cassette subfamily A member 1)
- DNASE2 (deoxyribonuclease 2, lysosomal)
- H2BC3 (H2B clustered histone 3)
- PDE8A (phosphodiesterase 8A)
- MTAP (methylthioadenosine phosphorylase)
- SRRT (serrate, RNA effector molecule)
- PSD3 (pleckstrin and Sec7 domain containing 3)
- ACOT7 (acyl-CoA thioesterase 7)
- IL18BP (interleukin 18 binding protein)
- TAX1BP1 (Tax1 binding protein 1)
- BOP1 (BOP1 ribosomal biogenesis factor)
- GRK6 (G protein-coupled receptor kinase 6)
- FCHO1 (FCH and mu domain containing endocytic adaptor 1)
- PEX3 (peroxisomal biogenesis factor 3)
- PPAN (peter pan homolog)
- EFEMP1 (EGF-like fibulin extracellular matrix protein 1)
- HDHD3 (haloacid dehalogenase like hydrolase domain containing 3)
- ZBTB16 (zinc finger and BTB domain containing 16)
- KRT8P11 (keratin 8 pseudogene 11)
- AC012379.1
- SS18 (SS18 subunit of BAF chromatin remodeling complex)
- GULP1 (GULP PTB domain containing engulfment adaptor 1)

Signature: Ovarian_Bonome08_57genes_SurvivalDebulking
Table 1. Top survival-associated probe sets (P < 0.001) identified for suboptimally debulked patients by Cox regression analysis
